Organism: Mus musculus
Source: miEAA, GO Annotations indirect mature

microRNAs (5):
- mmu-miR-136-5p
- mmu-miR-140-5p
- mmu-miR-30e-5p
- mmu-miR-340-5p
- mmu-miR-499-5p

microRNA set: negative regulation of signaling (GO:0023057)
